IMMP1L (Homo sapiens): relations recorded in MSigDB transcription factor motif sets

IMMP1L has its expression controlled by ALX1; CDX2; HAND1; LHX3; MYOD1; PAX2; POU2F1; REPIN1; TRAF4; UBP1; VSX1.